Organism: Mus musculus
Source: miEAA, GO Annotations indirect mature

microRNAs (14):
- mmu-miR-122-5p
- mmu-miR-136-5p
- mmu-miR-146b-5p
- mmu-miR-15a-5p
- mmu-miR-216a-5p
- mmu-miR-23b-3p
- mmu-miR-24-3p
- mmu-miR-26a-5p
- mmu-miR-27b-3p
- mmu-miR-3110-5p
- mmu-miR-324-3p
- mmu-miR-3473c
- mmu-miR-425-5p
- mmu-miR-5125

microRNA set: regulation of hair follicle development (GO:0051797)
